# hydroxylysine kinase activity

Organism: Sus scrofa
Source: Gene Ontology annotations
Aspect: molecular function
Evidence codes: IEA electronic annotation

Catalysis of the reaction: erythro-5-hydroxy-L-lysine + GTP = 5-phosphonooxy-L-lysine + GDP + 2 H+.

Genes annotated directly (1):
- HYKK (hydroxylysine kinase): enables, IEA

Identifier: GO:0047992
Parent terms: is a phosphotransferase activity, alcohol group as acceptor; is a amino acid kinase activity
